ALTENUSIN
Homo sapiens, Harmonizome dataset DGIdb Drug Targets 2026

Link: https://dgidb.org/results?searchType=drug&searchTerms=ALTENUSIN
Set type: drug
Association: protein-drug associations by data aggregation and curation
Measurement: association by data aggregation

Genes (9):
SNCA POLH APEX1 POLB KDM4E BAZ2B MAPT KDM4A EHMT2
